Organism: Macaca mulatta
Source: Gene Ontology annotations
Aspect: molecular function
Evidence codes: IBA biological aspect of ancestor; IEA electronic annotation; ISS sequence or structural similarity

Genes annotated directly (3):
- HMGA2 (high mobility group AT-hook 2): enables, ISS
- MED1 (mediator complex subunit 1): enables, IEA; ISS
- TBL1Y (transducin beta like 1 Y-linked): enables, IBA; IEA; ISS

Genes annotated directly: enables, IEA; IBA (15):
- SAP18 (Sin3A associated protein 18)
- CBFA2T3 (CBFA2/RUNX1 partner transcriptional co-repressor 3)
- ZFPM2 (zinc finger protein, FOG family member 2)
- CBFA2T2 (CBFA2/RUNX1 partner transcriptional co-repressor 2)
- TBL1X (transducin beta like 1 X-linked)
- SIN3B
- TLE3
- NCOR2
- TLE1
- RCOR2
- SIN3A
- ZMYND8 (zinc finger MYND-type containing 8)
- BEND6 (BEN domain containing 6)
- UXT (ubiquitously expressed prefoldin like chaperone)
- RUNX1T1 (RUNX1 partner transcriptional co-repressor 1)

Genes annotated directly: enables, IBA (36):
A0A5F8A1N8 BCORL1 CABIN1 CASP8AP2 CDY CDYL2 EID2 EID2B FHL2 ID1 ID2 ID3 ID4 IRF2BPL KCTD1 LOC106995435 LOC114680148 LOC706619 MIDEAS MIER1 MIER2 MIER3 MTA2 N4BP2L2 PARP10
PARP14 PHF24 RCOR3 SAP30L SIRT6 TLE6 TLE7 TOB2 TRERF1 WTIP ZNF541

Genes annotated directly: enables, IEA (80):
ZNF653, PBXIP1, RBBP8, LCOR, HSBP1, PRKN, PHB1, SFMBT1, NOC2L, JAZF1, TSG101, CRYM, MAP3K10, TRIB3, SCAI, RUVBL2, TBX6, HDAC3, ATF7IP, MAD2L2, KMT5A, MECP2, TBL1XR1, DAXX, BRD7,
HSBP1L1, TBXT, SDR16C5, TRIM28, ARID5A, HDAC4, SMARCA4, FOXH1, ZNF354B, SFMBT2, GMNN, SMYD1, DDX54, KDM1A, C1QBP, GPS2, PRDM8, CCAR1, DRAP1, CITED2, DNMT3A, ELANE, LMO4, ARK2N, NPAT,
CCND1, YY1AP1, DNMT3B, HNRNPU, EZH2, KDM5B, ANKRD1, HDAC7, FOXP3, WNT4, SPEN, TCF4, SP100, HDAC1, SMAD7, YEATS2, CEBPG, CHD4, CREBBP, WWTR1, HIF1AN, NIPBL, FLYWCH1, HDGF, PIAS4,
DDIT3, HR, SETD5, SNW1, ZMYND11

Genes annotated directly: enables, IBA; IEA (36):
AJUBA, ATN1, BASP1, BCL3, BCOR, CDYL, CIRSR, CTBP1, CTBP2, DMAP1, DNAJB1, HIPK2, IRF2BP2, LIMD1, LMCD1, MTA1, MYBBP1A, NCOR1, NR0B1, NR0B2, NRIP1, PARP15, PARP9, PHF12, RCOR1,
RERE, SAP30, SIRT1, TLE2, TOB1, URI1, VHL, YAP1, ZFPM1, ZNF366, ZNF451

GO term: transcription corepressor activity
A transcription coregulator activity that represses or decreases the transcription of specific gene sets via binding to a DNA-binding transcription factor at a specific genomic locus, either on its own or as part of a complex. Corepressors often act by altering chromatin structure and modifications. For example, one class of transcription corepressors modifies chromatin structure through covalent modification of histones. A second class remodels the conformation of chromatin in an ATP-dependent fashion. A third class modulates interactions of DNA-bound DNA-binding transcription factors with other transcription coregulators.
Identifier: GO:0003714
Synonyms: transcription co-repressor activity
Parent terms: is a transcription coregulator activity
